dihydroneopterin aldolase activity
Saccharomyces cerevisiae S288C, Gene Ontology annotations

Catalysis of the reaction: 2-amino-4-hydroxy-6-(D-erythro-1,2,3-trihydroxypropyl)-7,8-dihydropteridine = 2-amino-4-hydroxy-6-hydroxymethyl-7,8-dihydropteridine + glycolaldehyde.

Identifier: GO:0004150
Parent terms: is a aldehyde-lyase activity
Aspect: molecular function
Evidence codes: IDA direct assay; IEA electronic annotation; RCA reviewed computational analysis

Genes annotated directly (1):
- FOL1 (trifunctional dihydropteroate synthetase/dihydrohydroxymethylpterin pyrophosphokinase/dihydroneopterin aldolase FOL1): enables, IDA PMID:15169867; IEA; RCA (part of chorismate metabolic process; occurs in cytosol; has input 7,8-dihydroneopterin; has output glycolaldehyde; has output 2-amino-6-(hydroxymethyl)-7,8-dihydropteridin-4-one); RCA (part of tetrahydrofolate interconversion; occurs in cytosol; has input 7,8-dihydroneopterin; has output glycolaldehyde; has output 2-amino-6-(hydroxymethyl)-7,8-dihydropteridin-4-one); 1 more
